FOXO1 (forkhead box O1)
Homo sapiens, ChEA3 tissue library, cervix

Content: genes co-expressed with the factor in samples of this tissue

Co-expressed genes (300):
ADAM33 THBS2 COL6A2 FMOD MICU3 SLC7A8 LAYN ISLR MAF NIPAL2 C1R CPXM1 MFGE8 MAPK10 COL1A2 COL6A3 KDR MMP14 CD248 AEBP1 RNF144A RBM24 SERPINF1 COL14A1 IRS1
CYP7B1 COL6A1 SFRP1 SERPING1 MXRA8 RP11-578F21.10 MAGEH1 VCAM1 WT1 PDZRN3 WBP1L PLPP4 TPST1 FGF7 HFM1 PCDHGA3 EMILIN1 SYNDIG1 C1QTNF5 LRFN5 TSPAN9 ESR1 PCDHGB2 WNT2 NDN
PCDHGB4 XPNPEP2 RET SNAP91 DCN TENM4 ANGPTL2 PRRX1 FRZB METTL24 C1S RASL12 PDGFRB CEMIP PCDHGA4 PCDHA6 LPAR1 GPC6 XG CYS1 SELENOP PDGFRA PLAAT5 RAB23 FAM162B
MDK PCDHA3 FNDC4 PCDHB5 GSC PCDHGB7 HEPH MAP6 TSHZ3 RSPO1 ZDHHC1 NRP2 HOXD13 PCDHB3 WWTR1 MEDAG MAGEL2 PWWP3B ANPEP SPON2 CTSO LRCH2 COL24A1 H2BW2 PCDHGA11
HYDIN2 TCEAL2 CXCL12 ITM2B HSPB6 VAT1L MMP16 ZEB1 MMP2 COL8A2 COL1A1 PCDHA7 MAP1A KIAA1755 OLFML3 SLC2A10 PCDHGA2 S1PR1 SCN5A AMOT STON1 ABCA6 MLPH CORO2B SALL1
NLGN1 SNX9 TNFSF12 BGN ZNF502 HOXD12 LUM AC026369.1 NR2F2 LL0XNC01-240C2.1 TMEM204 CTSK LIMS4 BRINP1 SPHKAP CYBRD1 EFEMP2 TMOD1 MAGED4B HPSE2 CNTN4 ACSS3 ANKRD35 TP53INP1 KCND2
MTCL3 MAGED4 EPHB6 MYO1D TMEM132D PCDHGB3 TRIB2 GPRASP2 SLC40A1 GNA14 EVX2 PCDHGA12 POMC PAM DACT1 GTF2IP4 PAMR1 TCF4 GRIA3 DCHS1 GPNMB PCDHA8 TBC1D3E RP11-798K23.5 DIP2C
CNRIP1 GSN RAB9B GPRASP1 C14orf132 PKIG AKAP19 PTPN21 TMEM252 DDAH2 TSPYL5 CDO1 HIC1 THY1 ZNF454 FAM131B PTGDR TMEM200A SULF1 DKK3 LOC100421166 FAP FAM20A ZNF606 HS3ST3A1
NBL1 PNMA8B ARMCX1 EVC2 MAN1A1 RNF11 OSR2 SMPDL3A GAS2 TRHDE ECM1 DPP4 DOK5 PDPN FAM90A11 SPATA18 SGCD LRP1 TCEAL7 LRRC66 ZNF532 LOXL1 MASP1 TMSB15A APPL2
CDH11 RND3 LTBP2 SERP2 BCL2L10 WIPI1 TMEM150C ZIM2 ZNF521 SGCB MYZAP CLIP2 MEGF10 DCAF12L2 C8orf48 PCDHA2 TMEM35A PTK7 CCDC184 SGIP1 RP11-703I16.3 PDGFD ADAMTS7 GNG8 ATP5PBP5
RFX8 SERINC1 RXFP1 PURG EBF4 CLIC4 TAC1 KANK2 CNTNAP3P1 PLEKHA4 HSD17B14 BMPR2 EBF3 HOXA13 CCDC178 USP9YP21 TMEFF1 DIRC1 PTGER2 LRRN1 RBMXP4 MDFIC CDH13 NFATC4 CAPN6
APBB1 KCNK2 NYNRIN PBXIP1 JCAD MXRA5Y CLDN23 GSTA4 CRHR1 DRD1 TIMP2 IL6ST BEX4 NFASC DIXDC1 CYYR1 SRPX2 ST8SIA2 MXRA5 KIF3C NEFM ZNF516 RIN2 CTHRC1 TEK
